# alpha-1,3-mannosyltransferase activity

Organism: Homo sapiens
Source: Gene Ontology annotations
Aspect: molecular function
Evidence codes: IBA biological aspect of ancestor; IDA direct assay; TAS traceable author statement

Catalysis of the transfer of a mannose residue to an oligosaccharide, forming an alpha-(1->3) linkage.

Genes annotated directly (2):
- ALG2 (ALG2 alpha-1,3/1,6-mannosyltransferase): enables, IDA (part of dolichol-linked oligosaccharide biosynthetic process; occurs in cytoplasmic side of endoplasmic reticulum membrane; has input beta-D-mannosyldiacetylchitobiosyldiphosphodolichol(2-); has output alpha-D-Man-(1->3)-beta-D-Man-(1->4)-beta-D-GlcNAc-(1->4)-alpha-D-GlcNAc(PP-Dol)(2-)) PMID:35136180; TAS; IBA
- ALG3 (ALG3 alpha-1,3- mannosyltransferase): enables, TAS

Identifier: GO:0000033
Parent terms: is a mannosyltransferase activity
Child terms with annotated genes: GDP-Man:Man(1)GlcNAc(2)-PP-Dol alpha-1,3-mannosyltransferase activity (1); dol-P-Man:Man(5)GlcNAc(2)-PP-Dol alpha-1,3-mannosyltransferase activity (1)
